# sporulation resulting in formation of a cellular spore

Organism: Aspergillus nidulans FGSC A4
Source: Gene Ontology annotations
Aspect: biological process
Evidence codes: IBA biological aspect of ancestor; IMP mutant phenotype

The process in which a relatively unspecialized cell acquires the specialized features of a cellular spore, a cell form that can be used for dissemination, for survival of adverse conditions because of its heat and desiccation resistance, and/or for reproduction.

Genes annotated directly (4):
- ANIA_02059 (protein velC): involved in, IBA
- veA (sexual development activator VeA): involved in, IBA
- velB (protein velB): involved in, IBA
- vosA (protein vosA): involved in, IBA | acts upstream of or within, IMP PMID:17912349

Further genes annotated to more specific terms (62):
- chsD (chitin synthase D)
- grrA
- ANIA_05656 (MFS transporter)
- rodA (hydrophobin rodA)
- bud32 (serine/threonine protein kinase BUD32)
- ANIA_08021 (protein vmaA)
- MAT1 (protein MAT1)
- ANIA_05046 (protein Anisin-1)
- tmpA (integral membrane protein TmpA)
- MAT2 (protein MAT2)
- ANIA_01848 (protein nosA)
- ANIA_10456 (Ulp1 protease family protein)
- ANIA_01359 (protein axl2)
- ANIA_04706 (type II myosin)
- lreA (GATA transcription factor LreA)
- fhpA (flavohemoprotein)
- phiA
- laeA (protein laeA)
- ANIA_03148 (sporulation-specific 71 family protein)
- ANIA_04636 (EI24 domain-containing protein)
- ANIA_05028 (protein ppoC)
- dewA (hydrophobin dewA)
- ANIA_06731 (stearoyl-CoA 9-desaturase sdeA)
- ace1 (protein sltA)
- nudF (dynein regulator nudF)
- ANIA_02707 (uncharacterized protein)
- ANIA_04570 (protein rtfA)
- mpkB (mitogen-activated serine/threonine-protein kinase mpkB)
- ANIA_02706 (putative cytochrome CYP56B1)
- ANIA_01222 (S-adenosylmethionine synthetase sasA)
- ANIA_01037 (oleate delta-12 desaturase odeA)
- sur2 (sphingosine hydroxylase)
- ANIA_02224 (retromer subunit VPS17)
- rsmA (protein rsmA)
- ANIA_05660 (protein wscA)
- esdC (GTP-binding protein EsdC)
- bimG
- flbE (protein flbE)
- ANIA_04997 (SEC14 family lipid-binding protein)
- ANIA_07296 (protein bimD)
- pkaA
- napA
- candA-N
- ANIA_07902 (protein dbaH)
- wetA (developmental regulatory protein WetA)
- sar1 (Arf family GTPase sarA)
- ANIA_03594 (sorting nexin 1)
- acnA
- ANIA_08853 (translation termination factor snpA)
- ANIA_00556 (MRX complex nuclease subunit)
- glfB (UDP-galactofuranose transporter ugtA)
- ANIA_01267 (protein hmbB)
- ANIA_00082 (protein phnA)
- gprD (protein gprD)
- ANIA_04248 (EI24 domain-containing protein)
- tubB
- candA-C
- samB (protein samB)
- ANIA_00673 (actin-related protein 2)
- tcsA
- plkA (protein plkA)
- ppoA

Identifier: GO:0030435
Synonyms: cellular spore formation by sporulation; spore biosynthesis; spore differentiation; spore formation
Parent terms: is a sporulation; is a anatomical structure formation involved in morphogenesis
Child terms with annotated genes: sexual sporulation resulting in formation of a cellular spore (46); asexual sporulation resulting in formation of a cellular spore (19); spore wall biogenesis (10)
